unc-55 (Nuclear hormone receptor unc-55) (part 1 of 3)
Caenorhabditis elegans, GTRD 18.06

Method: at least one ChIP-seq meta-cluster of the factor in the promoter, -1000 to +100 bp from the transcription start site

Bound genes (6734):
eat-18, sir-2.2, erp-44.1, R10E11.10, him-19, C02F5.12, nduf-11, WBGene00021126, bli-6, ZK637.6, eel-1, T05B11.13, C03A3.2, R04E5.8, tsp-12, nspe-8, K11H3.11, F13H10.11, C54G4.11, F54D8.6, oig-2, F20D12.12, npp-1, 21ur-8056, B0310.1,
tag-30, dpy-17, T02C12.8, F38B6.11, F08H9.11, 21ur-8200, lmd-3, tsp-6, M03D4.75, R11B5.2, C28G1.t1, Y73F8A.12, gpa-7, wrb-1, spe-48, ets-6, T03F7.8, vtip-1, letm-1, rbm-5, rab-14, C54D10.10, ZK682.10, dnc-1, mes-2,
F41B4.3, rpl-9, mir-253, elpc-1, Y23H5B.10, 21ur-3341, F46A9.8, Y50D7A.8, malt-1, let-630, Y71G12A.4, Y75B12B.12, W01C9.6, 21ur-12378, F48E8.8, 21ur-9601, 21ur-10467, F22F1.t7, fum-1, nuaf-6, npp-2, 21ur-15257, cyp-13A2, rps-25, F38B6.13,
cisd-3.2, daao-1, C14F5.11, T19F4.4, T23G4.2, F13A7.11, aps-3, ced-8, Y25C1A.8, M04F3.5, B0403.12, F11A6.15, T04C9.12, M03D4.78, 21ur-13089, C34F11.16, mcm-3, ipla-6, C49H3.3, nhr-32, C31H2.11, M28.13, sup-6, taf-11.3, C16E9.16,
21ur-7252, B0496.12, F41D9.t3, rad-8, rpb-4, cpf-1, eif-3.J, cnt-1, simr-1, F48B9.8, cyk-7, 21ur-847, rpn-3, T27F2.6, Y51H4A.939, Y37E11AL.15, pry-1, K08A8.4, F13D11.18, T26C11.4, zig-7, Y45G5AM.7, F02D10.14, F35A5.8, mpz-1,
eif-2Bgamma, T06E8.3, dlst-1, Y9C2UA.1, C16E9.10, ttr-16, 21ur-13808, F42G8.16, linc-164, snpn-1, kel-1, Y39A1A.t1, lurp-1, F27D4.7, lron-5, F29C4.t1, pkg-2, M04B2.4, ZK20.8, C47G2.3, C35B8.6, C39F7.7, unc-58, 21ur-5697, EGAP1.4,
F10E9.16, rpoa-1, C49C3.6, K10H10.11, T01C3.2, C17G10.11, rpl-7A, 21ur-2924, nrx-1, Y24D9A.7, mog-4, 21ur-5222, famh-136, Y38A10A.8, cebp-1, micu-3, vars-1, F32B5.7, F13G3.10, F10E9.4, T05F1.13, enu-3.1, C38C6.9, eor-1, C37H5.16,
Y57A10A.14, W02H5.17, hsp-3, Y38F2AR.12, E03H4.9, VF15C11L.1, F55A4.11, 21ur-15099, DH11.2, F26A3.4, Y45G12B.2, rsu-1, rad-50, ero-1, C18B12.11, mcm-3AP, T19F4.5, T01B10.10, F16A11.5, F18C5.14, mpdu-1, C02C6.13, F07F6.2, smrd-1, dpy-23,
F19H6.t1, pir-1, gbb-2, F53B3.10, spg-20, 21ur-6914, F47B7.11, K10B4.9, F12F6.17, cnx-1, rpt-5, arl-8, snfc-5, hrpk-1, H08J11.13, tag-52, F46C8.12, F29F11.7, 21ur-14516, Y45F10D.7, 21ur-4660, W05B5.1, ZC412.3, mrps-28, pas-1,
F08A8.8, acly-1, T21B4.18, abcf-3, F52B10.18, let-2, pdhb-1, elof-1, H06I04.8, panl-2, col-72, swt-1, 21ur-9560, vps-33.1, dhs-2, 21ur-12279, ceh-39, ZK381.54, C26F1.14, sax-7, ikke-1, M195.5, T03F7.11, F29F11.9, imp-2,
emb-27, unc-37, cka-2, Y17D7C.9, zen-4, ari-1.4, 21ur-5535, Y65A5A.t1, C40H5.t1, C16B8.t2, rheb-1, coa-3, dnj-9, wdr-20, ZK154.5, F25B4.7, ost-1, C53C7.t2, abcf-2, R13A5.7, ZK546.19, F22D3.7, mrps-34, tsn-1, Y39B6A.74,
znf-207, syx-16, rga-4, Y71G12B.37, F31A3.5, ekl-4, C01B9.6, F38A1.8, rbm-3.2, rnr-1, C34F11.10, T01C1.11, sucl-1, 21ur-6396, dnj-7, cyn-10, rps-18, Y46G5A.18, T14F9.13, ZK809.11, act-4, F10E7.5, F02E9.5, T04C10.8, ssu-2,
Y34B4A.2, C18B2.4, F16A11.13, K03H4.7, Y48B6A.21, C34D4.4, R02F2.7, islo-1, prpf-4, C48C5.4, C23G10.7, unc-34, panl-3, ZK1067.4, C09E7.4, linc-91, tsr-2, Y57E12B.7, hda-1, gei-8, rpoa-12, chin-1, dagl-2, scd-1, sqv-5,
21ur-15374, F10G8.11, W06H8.17, B0035.15, ZK563.9, 21ur-12530, C33A12.3, rbg-1, haf-2, F01D4.5, ilys-4, mrps-18A, dpy-22, mmcm-1, moa-2, dhs-11, ZK973.11, T04C12.24, pole-1, 21ur-9521, xnd-1, T21B10.8, kap-1, eri-7, cua-1,
sdz-35, nono-1, F28F8.t3, anr-58, ZK757.8, 21ur-12468, imp-3, C36A4.12, alg-1, rme-4, cepr-104.2, ZK1248.19, W06B11.8, pbrm-1, exos-8, Y80D3A.15, sup-36, csb-1, kbp-4, nkb-3, 21ur-14724, F08F3.8, C40H5.10, ZK994.t2, ncs-4,
Y41E3.459, C06E7.92, 21ur-14646, 21ur-3402, 21ur-12918, W06D4.3, mdh-1, mep-1, fbxa-63, epg-2, R173.10, 21ur-14797, dhs-13, Y110A7A.24, denn-4, K05C4.7, ZK287.7, tomm-20, sek-3, qars-1, C15C8.11, ham-3, cars-2, fbxc-39, ddx-15,
ZK470.2, T28D6.6, 21ur-12798, thoc-5, tatn-1, 21ur-15428, C25A1.1, Y47G6A.14, ttb-1, chst-1, 21ur-6540, dip-2, 21ur-15539, F26F4.9, K04F10.1, let-716, R07G3.12, K01A12.9, 21ur-14023, C08D8.3, mxl-2, sup-35, golg-5, rab-5, R07B1.5,
VF23B12L.1, rbd-1, Y106G6E.7, 21ur-8122, dnj-11, atad-3, attf-2, dxbp-1, lcmt-1, rnp-2, F02H6.72, 21ur-15538, ndrr-2, ZK622.t1, npp-20, slc-25A46, K02A6.3, 21ur-9509, sep-1, mrp-2, F48C1.12, trap-4, M03C11.3, nhr-66, F01G12.12,
sol-1, B0228.1, cpna-3, ZK622.8, F55A11.13, C29A12.20, W06D11.1, F59C12.t3, Y54G9A.17, mig-22, K02B9.10, hgrs-1, F58H1.22, san-1, B0024.3, C14F11.16, C26G2.4, klp-7, rpl-26, 21ur-8973, kvs-5, 21ur-10216, ddx-19, gut-2, Y53F4B.47,
F17H10.t1, rsp-5, mam-2, Y49F6B.8, K06C4.22, R160.11, cyl-1, F08F3.10, pqn-48, K08F11.7, aars-1, F47G4.9, B0350.74, C46C2.12, K06G5.6, 21ur-5470, angl-1, 21ur-14949, F40F8.11, Y7A9D.65, srh-16, cox-6B, Y17G7B.18, 21ur-1357, mrpl-9,
M60.6, C08F8.13, T28D6.13, dib-1, mrpl-58, clec-87, unc-85, 21ur-6615, sft-1, fbxa-146, tftc-1, ZK678.11, mboa-6, ccnk-1, H06I04.3, Y75B8A.18, T01B4.t1, F08F1.14, F44E7.17, F56A8.10, 21ur-1041, 21ur-6651, K11H3.9, rpl-10a, F47D12.10,
C11H1.7, B0350.69, wbp-11, K01A12.t4, C10H11.12, C46F11.4, F13D12.11, apb-1, C16C8.t1, rpa-1, calm-1, 21ur-6343, F40F8.5, T23F2.2, F25D7.11, 21ur-13772, ZK563.8, linc-147, sqv-3, Y57E12AL.1, iff-1, syd-2, F40F11.5, smy-4, spo-11,
F30F8.5, fem-3, plp-2, Y57G11C.1135, Y32B12B.2, piga-1, C28A5.7, 21ur-6496, 21ur-5859, fbxa-10, nrf-5, F36G3.3, W06H8.9, pkhm-2, his-37, gap-3, D2096.7, 21ur-7385, usp-14, 21ur-12815, lntl-1, dcaf-13, 21ur-10433, WBGene00017953, fbxa-34,
21ur-8491, strt-10, mec-9, C16D9.11, unc-41, F37A4.2, vps-39, aagr-3, F38E9.8, rps-9, R07E5.7, K02F3.2, npp-25, C03C11.5, C04A2.14, anr-28, K02A4.8, tag-77, bir-2, icln-1, phm-2, Y37A1B.334, cpsf-1, F01G12.14, Y116A8B.1,
R06C1.8, F21C10.10, Y55F3AM.13, gly-11, F49E10.4, C33D9.8, aip-1, cyp-33C9, osgn-1, F12F6.14, Y37E11B.6, cri-3, B0261.8, F11A10.5, Y71F9AM.7, Y71H9A.9, R166.10, ZK1321.4, C08F8.9, C17G1.5, fbxl-3, ptpn-22, srh-171, C47D12.2, ccr-4,
F46F3.10, C17H12.11, bcl-7, T10E9.2, T04C9.11, F56C11.3, R11H6.2, F13C5.1, 21ur-941, sqv-4, imb-3, C07H6.14, hgap-2, Y41C4A.23, ubc-19, icd-1, T04A8.8, klp-15, B0350.84, hrpu-1, 21ur-11589, C01F6.14, usp28, cls-3, 21ur-6139,
F09G2.2, cyp-31A1, T07H8.10, B0350.83, Y53G8B.t4, egl-4, tlf-1, emr-1, chch-3, R173.9, F55F3.9, 21ur-7725, chat-1, ceh-88, F52E10.8, C12D12.7, ptl-1, F08G2.10, mir-65, Y17G9B.5, rme-8, 21ur-9318, lsy-22, Y116A8C.50, 21ur-11847,
rbm-28, Y59H11AR.6, dock-11, nse-4, F32A6.12, hcp-4, C14B9.14, T23G11.11, cdk-4, rab-3, T06E8.6, skn-1, par-2, F10E7.11, K02D10.1, tads-1, 21ur-3987, C33F10.19, F11C3.1, lsm-4, taf-12, nurf-1, mrpl-39, rgs-6, W01A11.11,
acl-1, lgl-1, R11B5.7, T28D9.11, 21ur-6742, mdl-1, zyg-9, hmg-1.2, F08G5.t1, calf-1, T14G8.3, Y75B12B.11, adpr-1, C35C5.10, 21ur-441, mrps-24, T24D3.2, tdp-1, T14B4.8, dpf-3, pri-2, ubr-5, 21ur-12945, 21ur-13011, lep-2,
21ur-12242, ZK54.3, vps-2, lin-36, M79.8, nol-14, C50F2.1, R03G8.4, F09F7.6, ssup-72, ZC13.1, H14A12.3, F20D1.13, D1022.5, blos-8, col-89, Y57A10A.40, ints-1, F56E3.16, VC5.2, F53H10.4, ZC410.9, rbm-25, cox-11, T04C12.29,
F22E5.13, T19F4.6, T28B11.13, 21ur-10332, gmap-1, dnc-4, W05F2.4, H28G03.2, C09E8.1, F01D5.12, linc-117, larp-1, rfc-4, B0285.14, K02E2.11, taf-8, B0228.6, Y15E3A.5, mir-4929, nfya-1, nrd-1, grp-1, nars-1, insc-1, nog-1,
F58E2.4, lrpr-1, ima-1, srd-6, Y46G5A.15, C30B5.2, Y7A9D.66, Y43E12A.6, F46B6.16, C50F2.4, Y59E9AL.36, rnst-2, cup-2, F29A7.4, ccf-1, F59C12.9, soc-2, T04C9.8, set-2, 21ur-7955, act-2, C45B2.6, C27D6.14, F23F1.5, 21ur-9197,
rskd-1, F11A6.8, T28B8.11, tofu-5, gldi-8, mel-46, C09B7.5, F14F3.12, C14B9.t1, gex-3, pals-22, C07H6.12, K12F2.4, ptr-15, swsn-6, B0496.18, unc-50, R148.3, F07A11.4, K07D4.1, app-1, mbl-1, Y53F4B.36, C01B10.49, F56H11.11,
F33G12.t1, fars-3, C53H9.3, F45E1.2, mab-10, 21ur-11138, pabp-2, R08E3.3, rpl-5, Y65B4A.8, epg-4, R12E2.18, C17H12.32, ric-19, eif-3.B, wdr-5.3, smo-1, W05E10.5, F22D6.14, cup-16, K09E9.3, T02H6.11, F08B6.6, Y48A6C.4, 21ur-15444,
gst-40, mrpl-18, lem-3, T22A3.11, K02E2.6, mev-1, ZK6.8, alh-1, tol-1, hel-1, sbt-1, C24A3.13, F02E9.3, frpr-14, arx-5, hog-1, hmg-20, bath-39, mca-3, F01E11.12, F47F2.1, B0523.6, F55A4.12, pqn-41, pgk-1,
chaf-2, rpb-7, C53H9.2, chk-1, use-1, sax-2, phaf-1, pigm-1, B0350.73, shw-1, 21ur-2188, lipt-1, C31H2.5, R12G8.1, W03F8.4, ctns-1, lido-15, ran-1, ptp-3, F58A4.6, linc-58, Y41D4A.4, fipr-17, C04C11.13, akt-2,
F19B6.1, R07E4.5, ddo-2, bath-10, best-22, C53A5.18, xnp-1, arrd-19, cah-5, pgam-5, D1046.13, C17H12.37, T24H10.11, 21ur-5775, igcm-4, B0495.22, rps-7, nssp-71, T06H11.18, rars-1, T11F9.13, R144.16, rsa-2, Y7A9D.63, maph-1.1,
F44A2.13, T27E9.2, 21ur-944, hrpl-1, T23G11.12, ppm-1.G, F47B10.8, T27A3.12, kal-1, C36F7.18, wip-1, K04B12.7, T21F2.2, Y50D4C.10, Y105C5A.1268, C49A9.10, Y54G2A.t2, adk-1, fbxc-19, F25E5.9, F29F11.12, nsun-5, Y44A6D.7, T19D2.10, C05D2.12,
Y7A5A.2, Y47G6A.3, sqd-1, abhd-3.1, F49C12.12, 21ur-6279, K07E12.3, sls-2.8, fce-2, F01G12.10, ZK682.9, tat-1, 21ur-7327, fbxc-54, let-391, unc-87, C18A11.13, C27C12.8, Y17D7C.4, T09B9.4, F54C4.4, dhhc-7, lex-1, tiar-1, mtm-5,
fcd-2, 21ur-506, cct-4, pfd-4, 21ur-8258, C25A1.17, dpy-30, mask-1, mbd-2, F54E4.14, C44C11.5, him-8, 21ur-11780, C35D10.18, gen-1, ttc-7, 21ur-14027, paqr-1, aco-2, snu-66, F43E12.5, W08A12.2, oig-1, mif-3, Y61A9LA.10,
C33G3.t2, C09D8.5, F41H10.4, C40C9.13, 21ur-13723, F43C11.14, 21ur-5389, flh-3, F41D9.t2, tasp-1, F53H1.4, Y54F10BM.9, erfa-1, C35E7.6, gid-2, F17E5.2, rmh-2, D2024.4, nol-58, fkh-7, Y37A1B.t1, fbxc-23, C50H2.16, atg-3, anr-26,
21ur-6749, rpl-23, rps-28, eat-17, F35B12.16, rfc-1, noca-1, mdh-2, sgn-1, C16C2.8, R04B5.5, 21ur-7216, F54D12.16, K02D10.4, tba-2, pck-1, Y69H2.15, pbs-6, F57G12.6, B0250.15, Y105C5B.t4, 21ur-2459, mis-12, R01H5.2, fbxa-24,
D2063.1, C04E7.7, clp-2, K04B12.8, T06H11.17, prel-1, C02C6.11, 21ur-14025, rbm-12, C05B10.21, hil-3, F47B7.10, ccdc-12, lin-5, F47G6.t1, W01H2.11, mir-4932, F13D11.12, 21ur-4452, B0507.13, C36F7.23, C05B10.19, K09G1.1, Y49E10.34, C47A4.1,
E01G4.7, swp-1, C35C5.16, W02G9.7, crh-2, spd-2, T18D3.9, F25E5.1, K01A6.13, gdh-1, C06B3.7, K07E3.1, C09G5.7, 21ur-168, linc-92, C14F11.t1, C56E6.2, set-17, F09E5.3, F14F7.6, his-62, F42A9.13, 21ur-13424, C04A2.9, 21ur-2888,
ipp-5, F45E1.1, rnf-121, 21ur-6942, ceh-13, F47E1.9, Y53C12B.1, F39E9.1, linc-126, metl-17, hsp-90, sqst-1, F54D11.4, T09B4.8, K03C7.10, R10E4.1, linc-133, ufc-1, C46F11.6, Y17G7B.22, pro-3, B0393.12, ubc-20, 21ur-10291, Y54F10BM.13,
F07A11.15, F59C6.17, tbc-1, C48B6.13, gldi-4, ubxn-1, F10E7.12, Y59A8B.24, Y62F5A.12, T10B10.t1, gex-4, T03F7.10, B0432.10, nol-53, K01A11.8, his-2, gtf-2E2, srz-97, T14B4.16, 21ur-3486, fbxc-41, glo-4, C29F5.11, ZK1128.9, ndub-7,
nst-1, exos-4.1, C06A1.9, M7.8, hpo-40, psf-3, ZK121.2, F09B9.7, F22F7.7, C07E3.15, melo-2, C42D8.14, mcm-4, dnsn-1, WBGene00017276, D2092.13, snx-13, pix-1, Y71F9B.21, ubc-9, thum-1, 21ur-5887, ctf-8, Y52B11A.19, syp-3,
C05C10.2, W05E10.8, Y119C1A.1, F56H9.2, rpt-4, C17H12.31, W03H9.2, VW02B12L.2, air-2, C07H6.9, F57G12.8, wdr-48, nipa-1, 21ur-10034, R31.7, atgp-1, 21ur-15160, M70.5, C29H12.6, mctp-1, C01A2.4, T06C12.16, ZK1236.5, W03G11.16, ears-2,
F56C3.t1, 21ur-13751, sams-3, F38B7.3, lsy-2, R07E4.7, rps-27, hmg-6, uba-5, linc-81, M163.14, DY3.8, Y87G2A.16, dml-1, F54E4.6, C56A3.4, Y73F8A.13, F27C1.4, sfxn-1.2, F57C7.14, F11C7.8, elt-1, sas-4, hpo-9, C33G3.6,
sdz-38, M01H9.6, sec-61.A, Y71A12B.30, F58D5.5, szy-2, cpx-1, npr-2, Y44E3A.1, his-41, crh-1, hst-6, bicd-1, F55A11.11, ncbp-2, shc-1, Y73E7A.6, gpap-1, C09H10.11, unc-108, xpa-1, let-754, eat-16, T27F7.8, C18B2.3,
CD4.13, asb-2, pkc-3, ggtb-1, C37H5.15, 21ur-5144, srm-3, ZC21.10, tbc-6, R11B5.4, K01A6.6, rpn-2, H01G02.3, usip-1, K08F9.4, fbxa-76, impt-1, F09F9.10, C53C11.7, ztf-13, rbm-42, F21C10.7, tric-1B.2, alh-6, F53F10.8,
W05H12.1, C31H2.6, F14F11.3, T05D4.2, gck-1, F41D9.15, snx-3, T19E7.26, D1005.10, Y38E10A.31, Y71F9B.6, dnj-20, mdt-18, C16A3.14, C03C10.10, ZK512.8, K02E2.12, ZC455.14, 21ur-10011, C24A3.14, ZK836.10, sor-3, C16B8.13, pld-1, hrpf-1,
smc-6, F42H10.2, F53F10.7, F28D9.6, unc-97, kin-32, R11H6.5, K10D2.5, rpl-41.2, sftd-3, clec-57, klp-13, fau-1, K02A4.11, Y41D4A.6, wago-4, T22G5.3, C16E9.21, F58H1.21, rfgp-1, eif-1, B0285.17, eif-2beta, K12G11.12, ZK632.4,
Y105E8B.7, anmt-1, copd-1, F31E8.13, mre-11, JC8.17, Y42H9AR.4, 21ur-13014, F58F12.1, rga-1, F42A9.6, C42C1.12, ZC504.15, C17E4.10, elb-1, ZC64.8, nefr-1, R04A9.3, T27A3.9, C47G2.11, T28B11.14, T10B9.12, 21ur-12604, B0041.9, lin-17,
lin-35, Y50D4A.4, atg-16.2, C42D4.18, T06F4.5, C01C4.5, K07C5.2, C02F5.10, egg-5, rte-3, mir-2216, 21ur-2366, arx-6, umps-1, Y57E12B.5, K09C4.10, pmk-2, W01D2.8, cox-5A, sfxn-5, F22F1.5, algn-14, T19E7.29, T01G1.2, spd-1,
ints-8, spcs-1, vha-13, rde-8, crt-1, ndua-7, C06E2.12, F52H2.3, rrp-1, C25F6.12, M57.3, pop-1, sup-17, linc-60, C27B7.6, F28C1.1, skpt-1, acs-17, Y39A1A.27, B0273.1, his-35, M106.6, T26C11.t1, git-1, T11B7.6,
bath-36, C16H3.t1, atx-2, ZK1320.13, Y41E3.7, 21ur-8310, unc-70, rpb-11, 21ur-6736, pvf-1, athp-1, Y46E12BL.2, F56F3.10, T05E11.10, cpf-2, zfp-3, sms-2, K04D7.17, mir-56, iscu-1, F54C9.17, 21ur-8961, mtx-1, alx-1, mys-4,
21ur-9076, W01H2.10, Y34D9A.8, F58F12.6, F26G1.1, ints-3, plp-1, C10C6.12, Y105C5B.19, K11D9.7, eef-1B.2, ppm-2, nsf-1, C41G11.1, oig-5, ZK484.9, C34C12.2, C24A11.11, C09E7.7, B0457.2, drh-2, 21ur-356, 21ur-11363, hat-1, strm-1,
rpl-37A, R10E12.9, cacn-1, T20B3.14, nduc-2, 21ur-12090, Y38C1AA.17, Y52B11A.3, clp-4, nep-26, rps-10, ipla-3, copa-1, glb-20, spp-22, F42D1.5, Y71G12B.30, W03G11.4, romo-1, F53H4.4, D1079.1, rte-2, K12H6.12, wwp-1, cpsf-4,
tfg-1, 21ur-11826, inos-1, K08A2.17, C04C11.16, rack-1, 21ur-9639, C24F3.7, F37H8.6, asd-2, 21ur-592, mdf-1, C01B10.48, tos-1, nxt-1, ndus-8, ama-1, H41C03.3, coa-4, hmg-4, 21ur-14318, F54D5.22, F28F8.7, rod-1, mce-1,
vha-17, K03H1.7, dbt-1, tbc-14, F19D8.7, hxk-3, madd-3, ZC247.2, C50D2.12, sna-2, F36H1.13, T11F1.10, lin-13, paqr-2, npp-22, C09H10.5, eef-1B.1, F22F1.t5, 21ur-4687, T03D3.5, txt-14, R119.5, Y22D7AR.t1, tir-1, mob-4,
ensa-1, F38B6.24, mir-1, T23H2.3, daf-18, cebp-2, F43G9.20, rpl-28, fnta-1, B0034.9, snb-1, glc-2, lbp-4, F10E9.7, pho-11, M02D8.10, lit-1, C25F6.10, sys-1, nhr-13, Y73E7A.3, F26D11.12, F44B9.8, cmtr-1, F13H6.15,
fars-1, 21ur-8764, ceh-100, K02H11.8, T02C12.7, C18A11.10, Y43F8C.11, T12D8.11, F13H6.18, C18B12.13, F42C5.14, 21ur-1888, rfc-2, K11C4.6, rplp-0, Y39A1A.28, 21ur-7936, F56F3.11, F25D7.9, sls-2.2, trap-2, C53D6.19, ndua-8, H01G02.11, rde-4,
Y48G8AL.17, nath-10, F07C3.3, C38H2.4, npp-11, smg-1, pch-2, lgc-49, F14B6.t2, 21ur-8307, F38B6.16, sel-9, R13A5.16, F01G12.17, F26E4.14, M03D4.74, cdc-48.2, F28F5.11, prx-19, rsp-2, W02C12.4, pqbp-1.1, mdt-22, F17H10.1, lelo-4,
H35B03.2, fib-1, C30E1.9, dvc-1, K08H10.14, T28D6.10, knl-2, gcst-1, WBGene00195249, rabn-5, tre-1, K02B12.11, ctnb-1, T19D2.6, C38H2.2, C46F11.7, F55F8.3, row-1, rbpl-1, 21ur-8766, spop-1, 21ur-14677, R12C12.7, top-2, gss-1,
21ur-14944, arrd-21, F53F4.12, M01F1.9, K02A11.8, ZC434.4, ZC317.8, npr-9, flwr-1, lev-11, T03E6.13, R05D7.3, dnbp-1, Y38E10A.t1, cogc-2, ZK381.43, toc-1, linc-103, F54C8.11, hst-2, btb-14, ZK381.59, linc-84, B0412.6, 21ur-1867,
D1007.20, F47F2.7, clc-9, nhr-154, 21ur-126, 21ur-2361, T07F8.4, lin-39, nsun-1, mir-62, Y54G9A.7, asg-1, ooc-3, F38H4.15, atg-9, rha-2, inf-1, cogc-4, rsp-8, mir-800, K10C3.10, T28D9.14, E01H11.t1, T25E4.t1, K08B12.3,
T21E3.2, clr-1, T21G5.7, C01G5.25, F55C10.8, T24D1.2, C35C5.14, T23E7.8, cor-1, hmg-1.1, Y37E3.22, pak-1, prp-21, M01H9.9, vps-28, frg-1, sec-3, Y60A3A.t2, pbs-7, lonp-1, pole-4, ZC449.10, 21ur-13616, Y39B6A.34, F31B12.t1,
21ur-12098, T25G3.3, zipt-11, pcf-11, Y37E11AM.2, oaz-1, F46B6.18, C30F12.2, F22F1.t3, C46C11.3, Y59C2A.3, R08B4.10, sec-61.G, ehbp-1, E03A3.11, vps-15, 21ur-13607, cfim-2, tufm-1, F33C8.7, nfm-1, fbxa-3, rps-27A, R11.t2, Y106G6D.5,
F48C1.6, eor-2, F25F2.1, F26C11.6, T25F10.1, 21ur-15549, cus-2, F25H2.4, mcm-7, ZK507.t1, 21ur-11542, C46H11.1, Y39C12A.9, B0546.4, 21ur-13221, rbc-2, unc-25, Y49A10A.2, F18A11.5, sars-2, rrf-3, srpa-68, C54H2.11, W04B5.3, snf-11,
R31.4, C06B8.t3, vps-45, Y71A12C.2, C13G3.6, B0303.7, 21ur-15028, htz-1, K04B12.2, unc-16, C15F1.14, F12F6.13, pqn-87, Y24D9A.9, unc-76, W09B6.4, cox-7C, cav-1, ari-1.1, Y46G5A.40, C24A3.11, T13H2.9, uso-1, R05H5.3, spcs-2,
T23B12.6, C26C6.12, F28F9.7, T05C12.15, snrp-27, Y71F9AR.7, Y54G2A.67, ciao-2B, fbxa-167, ZC204.14, C14F11.15, Y82E9BR.27, C47G2.4, hrpu-2, K07C10.t1, tut-2, F29G9.10, T23B5.3, Y50D4A.5, H01G02.7, Y51A2D.28, vha-19, fdgt-2, F15G9.t2, T22D1.19,
tram-1, unc-45, snr-2, 21ur-9804, W10C8.12, T06D8.17, C29F7.3, K01A12.t5, T04C12.27, F10D11.2, F38E11.25, ckb-4, xbp-1, lpr-4, mec-3, maco-1, nhr-104, ubc-25, tomm-40, F59A2.5, hpr-17, txbp-3, his-1, xpo-3, rer-1,
sftb-2, ZK617.8, 21ur-10562, acy-3, T26A8.4, sta-1, K09B11.12, rig-6, clsp-1, F45B8.13, gst-5, C05D2.13, C17E4.20, F13G3.7, F22B7.t3, prp-31, C35D10.19, C01G12.12, K11D2.4, ZK1010.10, sad-1, Y106G6H.16, F56C9.10, F54E7.11, C25A11.2,
nhr-58, tag-275, M01H9.8, adah-1, 21ur-7962, mak-1, C34B4.4, K08E4.3, T20B12.3, 21ur-11577, F35F10.1, M02F4.12, F41A4.t1, C39D10.13, ilkp-1, C06A6.14, madf-8, ufd-1, flp-23, ruvb-2, T09B4.14, R07B1.23, cyn-1, cit-1.1, ceh-92,
figl-1, Y60A3A.23, T10B5.13, ile-1, pxd-1, T21H8.10, R04D3.t3, nhx-5, 21ur-932, pig-1, rps-20, 21ur-14129, H10D18.1, mrps-18B, nhr-49, F21D5.7, K10G6.10, lin-66, K04G7.1, Y119D3B.27, B0361.13, C24D10.4, 21ur-7304, lido-13, vha-9,
pph-5, 21ur-1572, C25A1.15, ric-3, srh-17, ubc-6, cutl-5, T12A7.2, C06E4.4, 21ur-3995, eif-3.H, 21ur-9470, rpy-1, 21ur-12215, Y49E10.t1, car-1, F52C9.10, pph-4.2, dnj-5, let-504, T02E9.23, fkh-2, 21ur-13673, ZK637.14, cpg-4,
C06A6.2, vps-24, 21ur-11261, C41C4.14, acr-15, ccch-1, T23F11.9, M01F1.4, unc-15, ZK816.3, F29B9.11, C36E8.11, paa-1, R31.6, 21ur-1580, kxd-1, Y54E10A.11, gid-7, F10A3.17, rps-2, 21ur-10927, abce-1, twk-13, F59C12.11, adt-2,
Y69H2.7, 21ur-15293, B0035.3, C05D9.10, tent-5, K10B2.4, perm-3, nuo-1, rop-1, W05E10.16, 21ur-8003, R74.7, B0379.11, F54G8.6, spig-7, srbc-82, vps-20, mlk-1, Y105E8B.15, mnk-1, mir-47, gpc-2, R07B1.18, C05C10.3, C07H6.18,
tbc-18, B0403.13, 21ur-14662, Y37E11B.16, ZC518.6, 21ur-5024, ntl-11, F25H9.7, lpd-2, F58G1.11, F54G8.8, Y69A2AR.1, T21C12.11, vpr-1, F59F5.10, 21ur-7003, F58H1.15, eif-6, Y67D2.5, T02E1.2, C51E3.12, C33A11.2, F28E10.11, C28A5.10, zipt-1,
haps-1, F09E5.18, vang-1, ldh-1, C13F10.1, ZK20.9, K04C1.2, slc-17.2, T09B4.16, C03A3.8, fbxb-85, F59A6.11, M176.13, ZK686.2, D2024.15, F57C9.4, 21ur-7899, eif-2gamma, R07E4.3, C14A11.6, W08E3.4, ent-2, Y47H9C.8, otub-2, VW02B12L.t1,
C01F6.15, C03B1.16, F14B4.t2, miga-1, rpl-23A.2, F55F3.t2, pqn-20, T07H6.t2, sup-46, 21ur-8703, eea-1, F28E10.10, 21ur-13301, C42D8.13, fbxa-37, T27A8.8, Y67D8A.9, F08A8.9, mig-17, npp-7, snrp-40.1, F48G7.4, 21ur-9574, sec-24.1, dpm-3,
cyp-25A4, C10F3.16, F54C9.14, gpd-2, T14B4.18, F35D11.4, mrps-35, srh-89, Y67D2.2, gst-31, C14B9.t2, pqn-59, twk-49, F20D6.10, mdf-2, F16B12.6, CD4.11, C01G6.13, abu-13, hsp-60, B0379.10, W09C5.1, zip-9, R03E9.9, Y54G2A.66,
T10E9.8, 21ur-10797, psf-2, nhr-87, 21ur-12875, 21ur-2187, 21ur-6599, T05B9.3, D1046.10, Y95B8A.6, R106.8, 21ur-8143, clec-104, C26E6.16, Y57A10A.13, W06H8.14, pck-2, R151.11, gbas-1, F47F6.13, mir-353, C01C4.3, clec-53, 21ur-3912, rps-29,
xpo-7, K07C10.5, fahd-1, B0507.2, Y97E10C.1, C35E7.t1, C34F11.12, 21ur-3416, nuaf-1, F43C9.t1, usp-46, Y7A9D.t3, jkk-1, F41G4.11, rgs-5, snr-6, Y104H12D.2, F46F3.16, F46F3.20, Y105C5B.1414, 21ur-1591, C50F4.6, F59C6.15, T19D2.11, W07G4.11,
btbd-10, fbxa-77, 21ur-5979, ags-3, C13F10.6, cyb-3, C16B8.4, F13A7.14, cul-1, 21ur-8618, H08J11.t5, T05H10.1, 21ur-3045, Y82E9BR.30, tiar-2, F19D8.5, nas-10, R11A8.1, rsr-1, srrt-1, B0495.9, C17H12.2, C25F6.15, nyn-2, ZK836.9,
ZK484.11, dnj-19, F52H2.t2, F23A7.t1, T21B4.t1, eef-1G, F45E4.6, Y77E11A.7, C29E4.13, ufbp-1, ergi-3, F41C6.13, H01G02.8, mob-3, lsy-12, 21ur-10023, linc-144, F53B3.8, Y53F4B.48, hyl-2, C01B7.12, F59A2.7, unc-116, 21ur-7628, xpo-2,
C01A2.1, sop-3, mcp-1, F56D2.2, K08A8.16, W03B1.9, B0511.17, C27F2.10, jtr-1, 21ur-4225, F57G12.3, eef-1A.1, T14G12.10, rsp-1, folt-1, C53B7.8, mrg-1, pdr-1, Y37E3.20, hsp-16.2, T01G1.7, F35B12.14, pqn-39, plrg-1, lsm-7,
W08E12.7, syf-2, gsr-1, K07E12.6, atg-4.1, unc-36, Y102A11A.17, fbxl-2, glel-1, sre-23, otub-4, Y18D10A.4, C05A9.9, F41C6.11, C13G5.2, dhhc-4, C05H8.3, 21ur-13777, ril-2, WBGene00016041, 21ur-1139, F56F3.14, K03H4.5, CC8.2, T25C12.10,
C02B8.6, hum-2, F39H11.1, F10E9.17, T08B6.64, mppb-1, rpl-10L, tbb-6, 21ur-5, set-16, 21ur-157, eif-4A3, Y87G2A.25, gap-1, ZK632.16, M88.10, F29C4.12, F54E4.17, capg-2, fld-1, mir-54, K08F11.6, iffb-1, prps-1, fbxa-67
